MACO1 (Homo sapiens): relations recorded in curated interaction databases

MACO1 interacts with ANAPC2 (BioGRID) [PMID 34079125]; ARHGAP42 (IntAct/BioGRID) [PMID 32203420]; ATG14 (BioGRID) [PMID 33961781]; ATP2A1 (BioGRID) [PMID 34079125]; AVPR2 (BioGRID) [PMID 33961781]; B3GAT1 (BioGRID) [PMID 34079125]; B4GAT1 (IntAct/BioGRID) [PMID 28514442, 33961781]; BCAP31 (BioGRID) [PMID 34079125]; BICD1 (BioGRID) [PMID 28718761]; BICD2 (BioGRID) [PMID 28718761]; C3AR1 (IntAct/BioGRID) [PMID 28514442, 33961781]; CA9 (BioGRID) [PMID 28692057]; CANX (IntAct/BioGRID) [PMID 29568061]; CCDC47 (BioGRID) [PMID 35271311]; CCDC6 (BioGRID) [PMID 32062451]; CCN3 (IntAct) [PMID 32296183]; CCNF (BioGRID) [PMID 36114006]; CDC42 (BioGRID) [PMID 31871319]; CDH5 (IntAct/BioGRID) [PMID 28514442, 33961781]; CEP135 (BioGRID) [PMID 34079125]; CERS5 (BioGRID) [PMID 35271311]; CERS6 (BioGRID) [PMID 35271311]; CFTR (IntAct) [PMID 36012204]; CHRNA9 (BioGRID) [PMID 26186194, 33961781]; CKAP4 (BioGRID) [PMID 34079125].
MACO1 interacts with CLEC12A (BioGRID) [PMID 26186194]; CNOT2 (BioGRID) [PMID 29395067]; CNOT6L (BioGRID) [PMID 29395067]; CNOT7 (BioGRID) [PMID 29395067]; CNOT9 (BioGRID) [PMID 29395067]; CRCT1 (IntAct/BioGRID) [PMID 32296183]; CRELD1 (BioGRID) [PMID 33961781]; CXADR (BioGRID) [PMID 34079125]; CYP2C9 (BioGRID) [PMID 34079125]; DDR2 (IntAct/BioGRID) [PMID 35384245]; DERL1 (BioGRID) [PMID 34079125]; DGCR2 (BioGRID) [PMID 33961781]; DHFR2 (BioGRID) [PMID 34079125]; DNAJC1 (BioGRID) [PMID 33957083]; DNAJC16 (BioGRID) [PMID 33957083]; DNAJC25 (BioGRID) [PMID 33957083]; DYNC1LI1 (BioGRID) [PMID 28718761]; ELOVL5 (BioGRID) [PMID 34079125]; EMD (BioGRID) [PMID 34079125]; ERGIC1 (BioGRID) [PMID 34079125]; ERGIC2 (BioGRID) [PMID 34079125]; ESR1 (IntAct/BioGRID) [PMID 31527615]; EVC2 (IntAct/BioGRID) [PMID 26638075]; FAM241A (BioGRID) [PMID 35271311]; FKBP8 (BioGRID) [PMID 32877691].
MACO1 interacts with GFAP (BioGRID) [PMID 34079125]; GJA1 (BioGRID) [PMID 34079125]; GJD3 (BioGRID) [PMID 34079125]; GPR182 (BioGRID) [PMID 33961781]; H4C1 (BioGRID) [PMID 30804502]; H4C11 (BioGRID) [PMID 30804502]; H4C12 (BioGRID) [PMID 30804502]; H4C13 (BioGRID) [PMID 30804502]; H4C14 (BioGRID) [PMID 30804502]; H4C15 (BioGRID) [PMID 30804502]; H4C16 (BioGRID) [PMID 30804502]; H4C2 (BioGRID) [PMID 30804502]; H4C3 (BioGRID) [PMID 30804502]; H4C4 (BioGRID) [PMID 30804502]; H4C5 (BioGRID) [PMID 30804502]; H4C6 (BioGRID) [PMID 30804502]; H4C8 (BioGRID) [PMID 30804502]; H4C9 (BioGRID) [PMID 30804502]; HLA-DQA1 (BioGRID) [PMID 26186194, 33961781]; HOXA1 (IntAct/BioGRID) [PMID 32296183]; HSD17B11 (BioGRID) [PMID 34079125]; HSD3B7 (BioGRID) [PMID 34079125]; HTT (IntAct) [PMID 17500595]; KRAS (BioGRID) [PMID 34079125]; KRT18 (BioGRID) [PMID 34079125].
MACO1 interacts with KRTAP5-2 (IntAct/BioGRID) [PMID 32296183]; KRTAP5-7 (IntAct/BioGRID) [PMID 32296183]; LAMP2 (BioGRID) [PMID 34079125]; LAMP3 (BioGRID) [PMID 34079125]; LCE1C (IntAct/BioGRID) [PMID 32296183]; LCE1D (IntAct/BioGRID) [PMID 32296183]; LCE1E (IntAct/BioGRID) [PMID 32296183]; LCE1F (IntAct/BioGRID) [PMID 32296183]; LCE2C (IntAct/BioGRID) [PMID 32296183]; LCE3A (IntAct/BioGRID) [PMID 32296183]; LCE3E (IntAct/BioGRID) [PMID 32296183]; LDLRAD1 (BioGRID) [PMID 33961781]; LINGO1 (IntAct/BioGRID) [PMID 32296183]; LMAN1 (BioGRID) [PMID 34079125]; LMNB1 (BioGRID) [PMID 34079125]; LNPK (BioGRID) [PMID 34079125]; LRRC55 (BioGRID) [PMID 33961781]; LRRC59 (BioGRID) [PMID 32788342, 34079125]; MAPK6 (IntAct) [PMID 29426014]; MAPRE3 (BioGRID) [PMID 34079125]; MARCKS (BioGRID) [PMID 34079125]; MEI4 (IntAct/BioGRID) [PMID 32296183]; MEOX2 (BioGRID) [PMID 32296183]; MEX3B (BioGRID) [PMID 29395067]; MIB1 (BioGRID) [PMID 31462741].
MACO1 interacts with NBPF19 (BioGRID) [PMID 32296183]; NKAIN1 (BioGRID) [PMID 33961781]; NOTCH2NLA (BioGRID) [PMID 32296183]; NOTCH2NLC (IntAct) [PMID 32296183]; NPHS1 (BioGRID) [PMID 33961781]; NR4A3 (IntAct/BioGRID) [PMID 32296183]; NUP155 (BioGRID) [PMID 34079125]; OBI1 (BioGRID) [PMID 29395067]; OTULINL (BioGRID) [PMID 31056421]; P2RY6 (IntAct/BioGRID) [PMID 30833792]; PANX1 (BioGRID) [PMID 34079125]; PBXIP1 (BioGRID) [PMID 33961781]; PCDHAC2 (IntAct/BioGRID) [PMID 28514442, 33961781]; PCDHB11 (IntAct/BioGRID) [PMID 28514442, 33961781]; PCDHB3 (BioGRID) [PMID 33961781]; PCDHB6 (BioGRID) [PMID 33961781]; PCM1 (BioGRID) [PMID 32062451]; PLAC9 (BioGRID) [PMID 33961781]; PLEKHA4 (BioGRID) [PMID 31091453]; POTEB3 (IntAct/BioGRID) [PMID 32296183]; PPIA (IntAct/BioGRID) [PMID 30021884]; PTPN1 (BioGRID) [PMID 32877691]; PTPRU (IntAct/BioGRID) [PMID 27880917, 28675297]; PXMP2 (BioGRID) [PMID 34079125]; RAB11A (BioGRID) [PMID 34079125].
MACO1 interacts with RAB35 (BioGRID) [PMID 34079125]; RAB3B (BioGRID) [PMID 34079125]; RAB4A (BioGRID) [PMID 34079125]; RAB5A (BioGRID) [PMID 34079125]; RAB5C (BioGRID) [PMID 34079125]; RAB7A (BioGRID) [PMID 34432599]; RAB9A (BioGRID) [PMID 34079125]; RAC2 (BioGRID) [PMID 31871319]; RAC3 (BioGRID) [PMID 31871319]; RALY (IntAct) [PMID 30021884]; REEP5 (BioGRID) [PMID 34079125]; RET (BioGRID) [PMID 32062451]; RHBDD1 (BioGRID) [PMID 31177093]; RHBDF2 (BioGRID) [PMID 31177093]; RHOA (BioGRID) [PMID 31871319]; RHOC (BioGRID) [PMID 31871319]; RHOD (BioGRID) [PMID 31871319]; RHOG (BioGRID) [PMID 31871319]; RHOT2 (BioGRID) [PMID 32877691]; RMDN3 (BioGRID) [PMID 32877691]; RND2 (BioGRID) [PMID 31871319]; RNF43 (BioGRID) [PMID 34702444]; RPN1 (BioGRID) [PMID 34079125]; RPN2 (BioGRID) [PMID 34079125]; RXRB (IntAct) [PMID 20195357].
MACO1 interacts with SCN4A (BioGRID) [PMID 33961781]; SEC61B (BioGRID) [PMID 32788342, 34079125]; SEC62 (BioGRID) [PMID 34079125]; SEC63 (BioGRID) [PMID 33957083]; SLC33A1 (IntAct/BioGRID) [PMID 26496610]; SMAD9 (IntAct/BioGRID/HPRD) [PMID 15231748]; SMCP (IntAct/BioGRID) [PMID 32296183]; SOX2 (BioGRID) [PMID 34732716]; SRPK2 (BioGRID) [PMID 26167880]; SSR1 (BioGRID) [PMID 34079125]; ST7 (BioGRID) [PMID 29395067]; ST7L (BioGRID) [PMID 33961781]; STIM1 (BioGRID) [PMID 34079125]; STX4 (BioGRID) [PMID 34079125]; STX6 (BioGRID) [PMID 34079125]; STX7 (BioGRID) [PMID 34079125]; SYNE3 (BioGRID) [PMID 34079125]; SYP (BioGRID) [PMID 33961781]; TMED10 (BioGRID) [PMID 35271311]; TMEM169 (BioGRID) [PMID 33961781]; TMEM190 (IntAct/BioGRID) [PMID 32296183]; TMEM216 (IntAct/BioGRID) [PMID 26638075]; TMEM237 (IntAct/BioGRID) [PMID 26638075]; TMEM255A (IntAct/BioGRID) [PMID 30833792]; TMPO (BioGRID) [PMID 34079125].
MACO1 interacts with TMPRSS4 (BioGRID) [PMID 34709727]; TMT1A (BioGRID) [PMID 34079125]; TTYH1 (BioGRID) [PMID 33961781]; UNC93B1 (IntAct/BioGRID) [PMID 30833792]; UNK (BioGRID) [PMID 29395067]; VPS33A (BioGRID) [PMID 29778605]; YIPF5 (IntAct/BioGRID) [PMID 26496610]; YTHDF2 (BioGRID) [PMID 29395067]; ZNF655 (IntAct/BioGRID) [PMID 32296183]; ZRANB1 (BioGRID) [PMID 35944360].